# choriocarcinoma

Organism: Homo sapiens
Source: Harmonizome dataset DISEASES Text-mining Gene-Disease Association Evidence Scores
Set type: disease
Association: gene-disease associations from automated text-mining of biomedical literature
Measurement: association by text-mining

An aggressive malignant tumor arising from trophoblastic cells. The vast majority of cases arise in the uterus and represent gestational choriocarcinomas that derive from placental trophoblastic cells. Approximately half of the cases develop from a complete hydatidiform mole. A minority of cases arise in the testis or the ovaries. There is often marked elevation of human chorionic gonadotropin (hCG) in the blood. Choriocarcinomas disseminate rapidly through the hematogenous route; the lungs are most frequently affected. (Experimental Factor Ontology, EFO_0002893)

Genes (335):
CSH2, CSH1, LGALS1, AFP, PSG9, STARD7, HLA-G, ERV3-1, GCH1, GH2, ZNF184, INHA, ZNHIT2, ALPG, ALPP, HSD3B1, ALPL, MGAT4A, NR0B1, CGB3, ENDOU, CTSC, FBXW8, CDKN1C, CGA,
LNPEP, ETS2, GH1, PSMD8, NANOG, CPM, MGAT4B, CGB8, ERVW-1, DHFR, GPC3, SOX17, F2R, CUL7, MCAM, LVRN, SOX2, HOXB6, TEAD3, GATAD1, GCM1, KATNA1, EBF4, TAF7, TFPI2,
TP53, POU5F1, CYP19A1, HSPE1, DSCR4, DAB2, TCL1A, HPSE, PZP, GNRHR2, SNTG1, SALL4, CTBS, SEM1, ASCL2, SLC6A4, PGF, HOXC6, SYNE1, ABCG2, NCAPG, MGAT5, SYDE1, HSD11B2, RASGEF1A,
HLA-A, PAEP, TGFB1, NFE2L3, PTN, CALM3, CALM2, LEP, ENPEP, CALM1, HOXA11, PIK3IP1, SLC25A5, CSF1R, SLC29A2, PRL, AURKB, NCR2, IGF2, ANXA5, MAFG, ERBB2, LGALS7, SMAD3, CDIPT,
PATZ1, NEK2, PPM1A, CDH1, RASA1, RRM2, GNRHR, LHCGR, PFKFB3, MUC15, PPP1R13B, HOXB7, NCR3, TEAD4, PPME1, GPER1, NEK8, JUN, CEACAM1, KIF7, HMGA1, EFNA4, CDX2, ZFYVE1, BOK,
POU5F1B, GATA2, ESRRA, STAT3, SPATA7, LEPR, SP1, CDH11, NMUR2, EIF2B1, HLA-C, PTPRS, PCTP, DNASE1, UTF1, SLC25A6, KIT, HERC1, PCBP1, MNX1, KRT7, SULT2A1, ERBB4, SLC28A2, CDC123,
TF, KRT18, SLC1A5, MCM7, TIMP3, GNRH1, ERH, FOXF2, LAP3, FURIN, CTSZ, NR2F6, PCNA, HAUS3, IL1B, CNOT2, PDLIM5, GDF3, NSG2, EGFR, AKR1C3, POLR1D, FN1, TFAP2A, THRA,
TGFB3, IK, ERBB3, PLIN2, SIGMAR1, SNRNP40, TFAP2C, CDKN2A, DLX4, PTTG1, B2M, NID1, RNF31, CSHL1, WASH7P, NCR1, WASHC1, LDHC, WASH6P, ESR1, SDC3, GPR162, RXRA, LAMA2, TAGLN2,
MME, ACOT1, MCM4, ABO, NR1H2, ASMT, SYN2, DCN, SLC29A1, STS, ESRRB, GJA5, GALP, ITGA5, SERPINA4, TIMP1, CAPN1, DIO3, P2RY6, CALR, PAK4, CGB7, CGB5, ASCL3, DNTT,
PI3, S100P, MCM6, PDGFB, ABCB5, HAPLN1, MIB1, FLT1, B4GALT6, DIO1, SLCO2B1, CENPV, TMEM245, PARD6A, FGF4, PEX1, HRAS, SLC27A1, SLC22A2, IMPDH2, CASP3, JAK2, SMUG1, DUSP5, OSM,
EEF1A2, AANAT, USP7, CLIC1, ACTG1, GPC1, PNMA2, CASP14, KMO, RAET1E, MMP2, SYN3, DNM1, HES4, TNF, RPS6, DNAH8, TFRC, HOPX, FUT2, MMP10, SRY, MAF, PCSK6, CUTA,
RGN, HES2, PCSK7, PAOX, ACSL6, CUBN, NFE2, ERAP1, SLC11A2, SLC6A2, PLIN1, ACSL5, SULT2B1, ACTB, WNT5A, ADCYAP1, MAFF, FGF19, TIA1, GOT2, LDHA, ACSL4, DKK1, ENO2, PTER,
GZMB, ABCB6, CEACAM5, MUC3A, SOX3, FOXD3, ZNF185, MEGF6, CHFR, HHAT, RPSA, CD200, FASLG, FOSB, HAS2, FOSL1, JUND, PAK1, MUC4, PARK7, CCNA2, F10, EZR, CCNE1, HBEGF,
INHBA, SDC2, SLC22A3, CBLIF, HLA-DRB1, PGR, TAP1, PPARG, AHR, ODC1
